Rhizopus arrhizus: curated Gene Ontology annotations
Source: UniProt-GOA
Evidence codes: EXP inferred from experiment; IDA direct assay; ISS sequence or structural similarity

DNA damage response (biological process, GO:0006974)
- FUMR (Fumarate hydratase, mitochondrial): involved in, ISS

double-strand break repair (biological process, GO:0006302)
- FUMR: involved in, ISS

fumarate metabolic process (biological process, GO:0006106)
- FUMR: involved in, ISS

D-xylose reductase (NADPH) activity (molecular function, GO:0032866)
- xyl1 (NADP-dependent oxidoreductase domain-containing protein): enables, IDA PMID:25709086

fumarate hydratase activity (molecular function, GO:0004333)
- FUMR: enables, ISS

triacylglycerol lipase activity (molecular function, GO:0004806)
- P61872 (Lipase): enables, EXP PMID:8862551; enables, EXP PMID:9765593
- ROL (Fungal lipase-type domain-containing protein): enables, IDA PMID:8912667

cytoplasm (cellular component, GO:0005737)
- FUMR: located in, ISS

mitochondrial inner membrane (cellular component, GO:0005743)
- cob (Cytochrome b): located in, ISS

mitochondrial matrix (cellular component, GO:0005759)
- FUMR: located in, ISS

mitochondrion (cellular component, GO:0005739)
- FUMR: located in, ISS

nucleus (cellular component, GO:0005634)
- FUMR: located in, ISS
